GO term: type 3 melanocortin receptor binding
Species: Gallus gallus
Database: Gene Ontology annotations
Description: Binding to a type 3 melanocortin receptor.
Identifier: GO:0031781
Parent terms: is a melanocortin receptor binding
Aspect: molecular function
Evidence codes: IEA electronic annotation

Genes annotated directly (2):
- ASIP (agouti signaling protein): enables, IEA
- POMC (proopiomelanocortin): enables, IEA
